Organism: Caenorhabditis elegans
Source: WormBase phenotype annotations (part 1 of 7)

Genes whose perturbation gives this phenotype (3269):
- cct-5: (RNAi) WBPaper00004403; (RNAi) WBPaper00005654; (RNAi) WBPaper00006395; 1 more
- E01A2.11: (RNAi) WBPaper00004651
- mbk-2: (allele) WBPaper00032251; (allele) WBPaper00032438; (RNAi) WBPaper00005599; 8 more
- ztf-18: (RNAi) WBPaper00024925
- F53C3.7: (RNAi) WBPaper00005487
- pold-1: (RNAi) WBPaper00005599; (RNAi) WBPaper00005654; (RNAi) WBPaper00006395; 2 more
- rab-6.2: (allele) WB:WBVar00250885
- rps-14: (RNAi) WBPaper00004403; (RNAi) WBPaper00024497; (RNAi) WBPaper00025054
- citk-2 (Phorbol-ester/DAG-type domain-containing protein): (RNAi) WBPaper00024925; (RNAi) WBPaper00024200
- F22G12.4: (RNAi) WBPaper00006395
- Y62E10A.23: (RNAi) WBPaper00004651
- wve-1 (WH2 domain-containing protein;Wiskott-Aldrich syndrome protein family member): (RNAi) WBPaper00006395; (RNAi) WBPaper00029258; (RNAi) WBPaper00032090; 2 more
- eps-8: (allele) WBPaper00032244; (RNAi) WBPaper00005194; (RNAi) WBPaper00006395; 4 more
- lin-5 (Spindle apparatus protein lin-5): (RNAi) WBPaper00005599; (RNAi) WBPaper00005654; (RNAi) WBPaper00006395; 2 more
- F58F6.5: (RNAi) WBPaper00006395
- mif-2: (RNAi) WBPaper00027756
- npp-6: (RNAi) WBPaper00004402; (RNAi) WBPaper00004651; (RNAi) WBPaper00006395; 4 more
- ZK632.18: (RNAi) WBPaper00024200; (RNAi) WBPaper00032409
- F57B9.8: (RNAi) WBPaper00036429
- B0025.5: (RNAi) WBPaper00004402; (RNAi) WBPaper00005599; (RNAi) WBPaper00006395; 1 more
- grd-5: (RNAi) WBPaper00004651
- let-721: (RNAi) WBPaper00005654; (RNAi) WBPaper00006395; (RNAi) WBPaper00024497
- R10H10.3: (RNAi) WBPaper00004651
- rnp-4: (RNAi) WBPaper00005654; (RNAi) WBPaper00006395; (RNAi) WBPaper00006367; 3 more
- nkb-1: (RNAi) WBPaper00004402; (RNAi) WBPaper00006395; (RNAi) WBPaper00064339
- C25A11.2: (RNAi) WBPaper00005599
- dlg-1: (RNAi) WBPaper00004651; (RNAi) WBPaper00025054; (RNAi) WBPaper00004765; 3 more
- let-49: (RNAi) WBPaper00004402; (RNAi) WBPaper00006395; (RNAi) WBPaper00025054; 3 more
- F29B9.8: (RNAi) WBPaper00025054
- ggtb-1: (RNAi) WBPaper00025054
- rme-1: (RNAi) WBPaper00024200
- ints-11: (RNAi) WBPaper00025054
- homt-1: (RNAi) WBPaper00004615
- szy-5: (allele) WB:WBVar00249837; (RNAi) WBPaper00024497
- F23B12.7: (RNAi) WBPaper00024925
- cks-1: (RNAi) WBPaper00005654; (RNAi) WBPaper00006395; (RNAi) WBPaper00024497; 2 more
- F59E12.17: (RNAi) WBPaper00005654; (RNAi) WBPaper00006395; (RNAi) WBPaper00024497; 1 more
- swsn-1: (allele) WBPaper00004350; (RNAi) WBPaper00004350; (RNAi) WBPaper00029258; 1 more
- C16C10.1 (putative mitochondrial carrier C16C10.1): (RNAi) WBPaper00024200
- esyt-2: (RNAi) WBPaper00024200; (RNAi) WBPaper00044312
- Y73B3B.1: (RNAi) WBPaper00024200
- hmp-2: (allele) WBPaper00037107; (allele) WBPaper00037766; (RNAi) WBPaper00004402; 9 more
- F25H2.4: (RNAi) WBPaper00004402; (RNAi) WBPaper00006395; (RNAi) WBPaper00025054
- rpb-11: (RNAi) WBPaper00004651; (RNAi) WBPaper00005599; (RNAi) WBPaper00005654; 4 more
- gpr-2: (RNAi) WBPaper00004403; (RNAi) WBPaper00005599; (RNAi) WBPaper00006395; 4 more
- pcm-1: (RNAi) WBPaper00004651
- cyn-12: (RNAi) WBPaper00036244
- rgs-9 (Regulator of G-protein signaling rgs-9): (RNAi) WBPaper00004651
- dpy-14: (RNAi) WBPaper00004651
- arf-1 (ADP-ribosylation factor 1-like 2): (RNAi) WBPaper00004403; (RNAi) WBPaper00005654; (RNAi) WBPaper00006395; 4 more
- rab-8: (RNAi) WBPaper00004651; (RNAi) WBPaper00044312; (RNAi) WBPaper00064339
- spcs-3: (RNAi) WBPaper00004403; (RNAi) WBPaper00006395; (RNAi) WBPaper00025054; 1 more
- T24G10.2: (RNAi) WBPaper00005599
- rrsr-1: (RNAi) WBPaper00005599; (RNAi) WBPaper00005654
- sec-31: (RNAi) WBPaper00024200
- Y24D9A.10: (RNAi) WBPaper00025054
- nuo-1: (RNAi) WBPaper00005654; (RNAi) WBPaper00006395; (RNAi) WBPaper00025054; 2 more
- zen-4: (allele) WBPaper00031507; (allele) WBPaper00039834; (RNAi) WBPaper00004544; 5 more
- rpb-12: (RNAi) WBPaper00025054
- acdh-3: (RNAi) WBPaper00004651
- icln-1: (RNAi) WBPaper00005654; (RNAi) WBPaper00006395; (RNAi) WBPaper00025054
- xpd-1: (RNAi) WBPaper00025054; (RNAi) WBPaper00031057
- mdt-6: (RNAi) WBPaper00006395; (RNAi) WBPaper00024925; (RNAi) WBPaper00004990; 2 more
- sec-15: (allele) WB:WBVar00251312
- mog-2: (RNAi) WBPaper00036244
- ima-3: (RNAi) WBPaper00005654; (RNAi) WBPaper00006395; (RNAi) WBPaper00025054; 2 more
- rmh-2 (RecQ-mediated genome instability protein 1): (RNAi) WBPaper00005599
- algn-2: (RNAi) WBPaper00005654; (RNAi) WBPaper00025054
- vars-1: (RNAi) WBPaper00004651; (RNAi) WBPaper00005654; (RNAi) WBPaper00006395
- srxa-10: (RNAi) WBPaper00025054
- spd-2: (allele) WBPaper00003120; (allele) WBPaper00038325; (RNAi) WBPaper00004402; 4 more
- anr-48: (RNAi) WBPaper00006395
- mak-1: (RNAi) WBPaper00004651
- hnd-1 (Hand transcription factor 1): (RNAi) WBPaper00006002; (RNAi) WBPaper00027756; (RNAi) WBPaper00025190; 2 more
- dpy-30: (RNAi) WBPaper00024925; (RNAi) WBPaper00027756
- let-239: (allele) WB:WBVar00089020; (allele) WB:WBVar00604108
- mdt-27: (RNAi) WBPaper00025054; (RNAi) WBPaper00024925
- rskn-2: (RNAi) WBPaper00029258
- W06D11.3: (RNAi) WBPaper00005654
- ZK637.4: (RNAi) WBPaper00024497; (RNAi) WBPaper00029258
- unc-22: (RNAi) WBPaper00037107
- fars-1: (RNAi) WBPaper00004402; (RNAi) WBPaper00004540; (RNAi) WBPaper00006395; 1 more
- him-5: (allele) WBPaper00000179
- rpt-5: (RNAi) WBPaper00004402; (RNAi) WBPaper00005599; (RNAi) WBPaper00005553; 2 more
- mab-21: (allele) WBPaper00025190; (RNAi) WBPaper00025190
- ptc-1: (RNAi) WBPaper00006395; (RNAi) WBPaper00025054; (RNAi) WBPaper00024200
- rps-2: (RNAi) WBPaper00006395; (RNAi) WBPaper00025054
- unc-37: (allele) WBPaper00030973; (allele) WBPaper00036225; (RNAi) WBPaper00004402; 7 more
- F31E3.6: (RNAi) WBPaper00004403
- hsp-60: (RNAi) WBPaper00025054
- mrpl-1 (39S ribosomal protein L1, mitochondrial): (allele) WBPaper00042060; (RNAi) WBPaper00005654; (RNAi) WBPaper00006395; 3 more
- K07C5.12: (RNAi) WBPaper00005654
- C17E4.20: (RNAi) WBPaper00004651
- rbm-39: (RNAi) WBPaper00029258; (RNAi) WBPaper00036244
- his-9: (RNAi) WBPaper00006395; (RNAi) WBPaper00024497; (RNAi) WBPaper00025054
- sftd-3 (Vesicle transport protein): (RNAi) WBPaper00005654
- mesp-1: (RNAi) WBPaper00005599; (RNAi) WBPaper00005654; (RNAi) WBPaper00004769; 3 more
- rps-10: (RNAi) WBPaper00004402; (RNAi) WBPaper00006395; (RNAi) WBPaper00024497
- sna-3: (RNAi) WBPaper00004651; (RNAi) WBPaper00004403; (RNAi) WBPaper00005654; 2 more
- hadb-1: (RNAi) WBPaper00004403; (RNAi) WBPaper00025054
- ZK973.11: (RNAi) WBPaper00024925
- pmk-2: (RNAi) WBPaper00029258
- egl-19: (allele) WB:WBVar00248767; (allele) WB:WBVar00248785; (allele) WB:WBVar00248786; 1 more
- lpr-3: (allele) WBPaper00052963
- T24C4.5: (RNAi) WBPaper00004403; (RNAi) WBPaper00005599; (RNAi) WBPaper00006395; 1 more
- tbb-4: (RNAi) WBPaper00004651; (RNAi) WBPaper00024200
- Y48B6A.13: (RNAi) WBPaper00004651
- mrpl-48 (Small ribosomal subunit protein uS10 domain-containing protein): (RNAi) WBPaper00005654; (RNAi) WBPaper00025054
- pab-2: (RNAi) WBPaper00029258; (RNAi) WBPaper00044312
- ndub-7: (RNAi) WBPaper00006395; (RNAi) WBPaper00025054; (RNAi) WBPaper00029258; 1 more
- atx-3: (RNAi) WBPaper00005599
- JC8.4: (RNAi) WBPaper00024925
- T01H3.11: (RNAi) WBPaper00024925; (RNAi) WBPaper00029258
- C30G12.6: (RNAi) WBPaper00005599
- vps-33.1: (allele) WB:WBVar00249375
- gdi-1: (RNAi) WBPaper00025054; (RNAi) WBPaper00024200
- htp-3: (RNAi) WBPaper00024497; (RNAi) WBPaper00034684
- cin-4: (allele) WB:WBVar00089189; (RNAi) WBPaper00005599; (RNAi) WBPaper00006395; 1 more
- grwd-1: (RNAi) WBPaper00004403; (RNAi) WBPaper00025054
- cal-1: (RNAi) WBPaper00004651
- rpn-1: (RNAi) WBPaper00005553; (RNAi) WBPaper00006395; (RNAi) WBPaper00025054
- wars-1: (RNAi) WBPaper00005654; (RNAi) WBPaper00025054
- paa-1 (putative serine/threonine-protein phosphatase PP2A regulatory subunit): (RNAi) WBPaper00004403; (RNAi) WBPaper00005654; (RNAi) WBPaper00006395; 3 more
- R119.5: (RNAi) WBPaper00024497
- rod-1: (RNAi) WBPaper00004651; (RNAi) WBPaper00025054; (RNAi) WBPaper00032463
- gfl-1: (RNAi) WBPaper00005193
- cht-1: (RNAi) WBPaper00004651
- rpl-35A: (RNAi) WBPaper00005654; (RNAi) WBPaper00025054
- thoc-7: (allele) WB:WBVar02125179; (RNAi) WBPaper00024925
- spot-1: (RNAi) WBPaper00024925
- nhx-6 (Sodium/hydrogen exchanger): (RNAi) WBPaper00024497
- emb-11: (allele) WBPaper00046507
- F55F10.3: (RNAi) WBPaper00025054
- hcp-6: (RNAi) WBPaper00004540; (RNAi) WBPaper00005322; (RNAi) WBPaper00025054; 1 more
- papl-1: (RNAi) WBPaper00027135
- F59B10.3: (RNAi) WBPaper00006395
- wbp-11: (RNAi) WBPaper00004651; (RNAi) WBPaper00005599; (RNAi) WBPaper00006395; 1 more
- pod-1: (RNAi) WBPaper00005654; (RNAi) WBPaper00006395; (RNAi) WBPaper00025054; 1 more
- memb-1: (RNAi) WBPaper00024925
- eelo-1: (RNAi) WBPaper00004651
- enpl-1: (RNAi) WBPaper00030935
- unc-120: (allele) WBPaper00025190; (allele) WB:WBVar00250933; (RNAi) WBPaper00027756; 3 more
- vps-32.1: (RNAi) WBPaper00005654; (RNAi) WBPaper00006395; (RNAi) WBPaper00025054
- F21D12.3 (Amino acid transporter transmembrane domain-containing protein): (RNAi) WBPaper00006395
- ostb-1: (RNAi) WBPaper00005654; (RNAi) WBPaper00006395; (RNAi) WBPaper00025054; 1 more
- mus-101: (allele) WBPaper00046507; (RNAi) WBPaper00004651
- bli-3: (RNAi) WBPaper00004402
- riok-2: (RNAi) WBPaper00025054
- lfi-1: (RNAi) WBPaper00024244
- nud-1: (RNAi) WBPaper00004403; (RNAi) WBPaper00004895; (RNAi) WBPaper00005599; 5 more
- him-19 (FBD domain-containing protein): (allele) WB:WBVar00252202
- exp-1: (RNAi) WBPaper00006395
- ZK1307.9 (Coiled-coil domain-containing protein 130 homolog): (RNAi) WBPaper00005599
- lido-11: (RNAi) WBPaper00006395
- M151.1: (RNAi) WBPaper00004651
- rbx-1: (RNAi) WBPaper00005654; (RNAi) WBPaper00006395; (RNAi) WBPaper00024497; 3 more
- F30F8.9: (RNAi) WBPaper00005599
- C34E10.12: (allele) WBPaper00024944
- pqbp-1.1: (RNAi) WBPaper00044312
- rhgf-3: (RNAi) WBPaper00006395
- T01C3.11: (RNAi) WBPaper00025054
- fcd-2: (RNAi) WBPaper00026620
- hil-7: (RNAi) WBPaper00029258
- mex-6: (RNAi) WBPaper00004540; (RNAi) WBPaper00005599; (RNAi) WBPaper00005654; 3 more
- mig-22: (RNAi) WBPaper00004651; (RNAi) WBPaper00004403; (RNAi) WBPaper00045573
- laf-1: (RNAi) WBPaper00025054; (RNAi) WBPaper00033079; (RNAi) WBPaper00046857
- rba-1: (allele) WBPaper00040574; (RNAi) WBPaper00004402; (RNAi) WBPaper00006395; 5 more
- M195.2: (RNAi) WBPaper00005654
- rpac-40: (RNAi) WBPaper00004651
- ric-3: (RNAi) WBPaper00004651
- fis-1: (RNAi) WBPaper00006395
- C47G2.3: (RNAi) WBPaper00025054
- nol-58: (RNAi) WBPaper00004402; (RNAi) WBPaper00005599
- mix-1: (RNAi) WBPaper00005599; (RNAi) WBPaper00005654; (RNAi) WBPaper00005264; 1 more
- nstp-3: (RNAi) WBPaper00029258
- patr-1 (Protein PAT1 homolog 1): (RNAi) WBPaper00005654; (RNAi) WBPaper00029258
- cest-27: (RNAi) WBPaper00006395
- fasn-1: (allele) WBPaper00046507; (RNAi) WBPaper00004402; (RNAi) WBPaper00006395; 3 more
- npr-20: (RNAi) WBPaper00032287
- acdh-13: (RNAi) WBPaper00005654; (RNAi) WBPaper00025054
- cerk-1: (RNAi) WBPaper00064339
- F01F1.11: (RNAi) WBPaper00005599
- iff-2 (Eukaryotic translation initiation factor 5A-2): (RNAi) WBPaper00025054
- eef-1A.2 (Elongation factor 1-alpha): (RNAi) WBPaper00005654; (RNAi) WBPaper00006395
- rpt-6: (allele) WB:WBVar00251524; (RNAi) WBPaper00004403; (RNAi) WBPaper00005654; 3 more
- lin-1: (RNAi) WBPaper00004651
- npp-18: (RNAi) WBPaper00044312
- str-102: (RNAi) WBPaper00025054
- vps-26: (RNAi) WBPaper00027355
- pad-1: (RNAi) WBPaper00006395; (RNAi) WBPaper00024497; (RNAi) WBPaper00025054; 3 more
- trhr-1 (Thyrotropin-releasing hormone receptor): (RNAi) WBPaper00029258
- vps-11: (RNAi) WBPaper00006395; (RNAi) WBPaper00025054; (RNAi) WBPaper00029258; 2 more
- vha-2: (RNAi) WBPaper00006395; (RNAi) WBPaper00004341
- pigu-1: (RNAi) WBPaper00024925
- clic-1: (RNAi) WBPaper00032503
- skr-10: (RNAi) WBPaper00029258
- vps-41: (RNAi) WBPaper00005599
- nspb-4: (RNAi) WBPaper00006395
- dnc-4: (RNAi) WBPaper00025054; (RNAi) WBPaper00024925
- egl-45: (RNAi) WBPaper00004403; (RNAi) WBPaper00025054
- timm-17B.1: (RNAi) WBPaper00005654; (RNAi) WBPaper00006395; (RNAi) WBPaper00025054
- C54G4.9: (RNAi) WBPaper00005599; (RNAi) WBPaper00025054
- col-147: (RNAi) WBPaper00006317
- spe-15: (RNAi) WBPaper00029258
- F53E2.2: (RNAi) WBPaper00024200; (RNAi) WBPaper00005824
- emb-5: (RNAi) WBPaper00004540; (RNAi) WBPaper00004651; (RNAi) WBPaper00005654; 1 more
- htz-1: (RNAi) WBPaper00027756; (RNAi) WBPaper00029258
- tres-1: (RNAi) WBPaper00005599
- ptr-2: (allele) WBPaper00003985; (RNAi) WBPaper00004402; (RNAi) WBPaper00004651; 6 more
- cogc-4: (RNAi) WBPaper00005654; (RNAi) WBPaper00025054
- dylt-3: (RNAi) WBPaper00029082
- vps-28 (Vacuolar protein sorting-associated protein 28 homolog): (RNAi) WBPaper00024497; (RNAi) WBPaper00025054; (RNAi) WBPaper00029258; 1 more
- mdt-8: (RNAi) WBPaper00025054; (RNAi) WBPaper00029258; (RNAi) WBPaper00042082
- cyl-1: (RNAi) WBPaper00005654; (RNAi) WBPaper00006395; (RNAi) WBPaper00025054; 1 more
- C50F4.12: (RNAi) WBPaper00006395
- ifd-1: (RNAi) WBPaper00024590
- zyg-3: (allele) WBPaper00046507
- Y54G11A.7: (RNAi) WBPaper00006395
- hrdl-1: (RNAi) WBPaper00006395; (RNAi) WBPaper00025054
- sas-4: (RNAi) WBPaper00004403; (RNAi) WBPaper00005654; (RNAi) WBPaper00006395; 2 more
- dpy-18 (Prolyl 4-hydroxylase subunit alpha-1): (RNAi) WBPaper00004203
- rps-15: (RNAi) WBPaper00004402
- sel-5 (Serine/threonine-protein kinase sel-5): (RNAi) WBPaper00004651
- cls-2: (RNAi) WBPaper00004403; (RNAi) WBPaper00005654; (RNAi) WBPaper00006395; 2 more
- F31C3.6: (RNAi) WBPaper00004402; (RNAi) WBPaper00006395; (RNAi) WBPaper00064339
- sls-2.16: (RNAi) WBPaper00004651
- dcn-1: (RNAi) WBPaper00004403; (RNAi) WBPaper00005654; (RNAi) WBPaper00006395; 3 more
- sart-3 (Spliceosome associated factor 3, U4/U6 recycling protein): (RNAi) WBPaper00005599; (RNAi) WBPaper00006395; (RNAi) WBPaper00025054
- C27F2.10: (RNAi) WBPaper00005599; (RNAi) WBPaper00005654; (RNAi) WBPaper00006395; 2 more
- gpd-1: (RNAi) WBPaper00005599; (RNAi) WBPaper00025054; (RNAi) WBPaper00044312
- C41C4.17 (ncRNA): (RNAi) WBPaper00024925
- cept-2: (RNAi) WBPaper00005654; (RNAi) WBPaper00006395
- Y48A6C.13: (allele) WB:WBVar00250774
- ccm-3: (RNAi) WBPaper00005654
- gei-17: (RNAi) WBPaper00004651; (RNAi) WBPaper00005194; (RNAi) WBPaper00024497
- C53A5.9: (RNAi) WBPaper00025054
- B0412.6: (RNAi) WBPaper00004403; (RNAi) WBPaper00006395
- aptf-2: (RNAi) WBPaper00005654
- pcp-5: (RNAi) WBPaper00024497
- F29B9.11: (RNAi) WBPaper00025054
- dml-1: (RNAi) WBPaper00004651
- nath-10: (RNAi) WBPaper00006395; (RNAi) WBPaper00024925; (RNAi) WBPaper00036429
- die-1: (allele) WBPaper00044621; (RNAi) WBPaper00005654; (RNAi) WBPaper00006395; 2 more
- par-6: (RNAi) WBPaper00004402; (RNAi) WBPaper00004651; (RNAi) WBPaper00006395; 5 more
- rpl-37A (Large ribosomal subunit protein eL43): (RNAi) WBPaper00005654; (RNAi) WBPaper00025054
- sdhd-1: (RNAi) WBPaper00005654; (RNAi) WBPaper00005674; (RNAi) WBPaper00006395; 2 more
- cyc-2.1: (RNAi) WBPaper00005654; (RNAi) WBPaper00006395; (RNAi) WBPaper00025054
- sle-1: (allele) WBPaper00003120
- let-447: (allele) WB:WBVar00242062
- F23H11.4: (RNAi) WBPaper00024497
- zyg-8: (RNAi) WBPaper00032251
- tni-4: (RNAi) WBPaper00025009
- F48E8.2: (RNAi) WBPaper00005654
- elc-1: (RNAi) WBPaper00006395; (RNAi) WBPaper00025054
- sun-1: (RNAi) WBPaper00005654; (RNAi) WBPaper00006395; (RNAi) WBPaper00024497; 3 more
- W04B5.5: (RNAi) WBPaper00029258
- eef-1A.1: (RNAi) WBPaper00004540; (RNAi) WBPaper00004403; (RNAi) WBPaper00025054
- mfap-1: (allele) WBPaper00041328; (RNAi) WBPaper00004402; (RNAi) WBPaper00004651; 9 more
- Y71F9AL.6: (RNAi) WBPaper00005603; (RNAi) WBPaper00005843
- ppfr-4: (RNAi) WBPaper00025054; (RNAi) WBPaper00029258
- Y54G9A.5: (RNAi) WBPaper00004651
- npp-3: (RNAi) WBPaper00005654; (RNAi) WBPaper00025054; (RNAi) WBPaper00006202
- F33D4.6 (DUF4794 domain-containing protein;aECM cysteine-cradle domain-containing protein): (RNAi) WBPaper00027756
- ndub-10: (RNAi) WBPaper00004402; (RNAi) WBPaper00006395; (RNAi) WBPaper00025054; 1 more
- mrps-18B: (RNAi) WBPaper00025054; (RNAi) WBPaper00024925
- C47D12.2: (RNAi) WBPaper00013412
- F57C9.4: (RNAi) WBPaper00005599
- elo-2: (RNAi) WBPaper00031804
- eif-2Bepsilon: (RNAi) WBPaper00005654; (RNAi) WBPaper00025054
- mir-1832.1: (RNAi) WBPaper00029258
- sec-61.G (Protein transport protein Sec61 subunit gamma): (allele) WB:WBVar01473743; (RNAi) WBPaper00024497
- knl-3: (RNAi) WBPaper00005599; (RNAi) WBPaper00005654; (RNAi) WBPaper00006395; 4 more
- dct-9: (RNAi) WBPaper00004651
- F10D11.6: (RNAi) WBPaper00029258
- C32F10.4: (RNAi) WBPaper00024497
- Y39B6A.13: (RNAi) WBPaper00024925
- wdr-12: (RNAi) WBPaper00005599; (RNAi) WBPaper00025054; (RNAi) WBPaper00036429
- gss-1: (RNAi) WBPaper00005654; (RNAi) WBPaper00006395
- fkh-2 (Forkhead box protein fkh-2): (RNAi) WBPaper00004461
- ythc-2: (RNAi) WBPaper00005599
- C35D10.7: (RNAi) WBPaper00004651
- ztf-27: (RNAi) WBPaper00025054
- csr-1: (RNAi) WBPaper00005654; (RNAi) WBPaper00006395
- rab-1: (RNAi) WBPaper00025163; (RNAi) WBPaper00006488; (RNAi) WBPaper00044216; 1 more
- cct-2: (RNAi) WBPaper00005654; (RNAi) WBPaper00006395; (RNAi) WBPaper00044312
- C16C8.25: (RNAi) WBPaper00036429
- 21ur-9557: (allele) WBPaper00035598
- rad-4: (allele) WBPaper00000565
- din-1: (RNAi) WBPaper00027756; (RNAi) WBPaper00027135
- msp-45: (RNAi) WBPaper00006395
- gop-3: (RNAi) WBPaper00004403; (RNAi) WBPaper00005654; (RNAi) WBPaper00025054; 1 more
- ced-9: (RNAi) WBPaper00025054
- akt-1: (RNAi) WBPaper00046120
- C18A3.3: (RNAi) WBPaper00006395; (RNAi) WBPaper00024925
- rps-25: (RNAi) WBPaper00025054
- ceh-24: (RNAi) WBPaper00024497
- cdk-11.2: (RNAi) WBPaper00028381
- let-532: (allele) WBPaper00003985
- lst-4: (RNAi) WBPaper00024925
- his-41: (RNAi) WBPaper00006395; (RNAi) WBPaper00024497; (RNAi) WBPaper00025054; 1 more
- egl-15: (RNAi) WBPaper00027756
- dhps-1: (RNAi) WBPaper00025054
- rnf-145: (RNAi) WBPaper00025054
- Y48D7A.1: (RNAi) WBPaper00004651
- eif-1: (RNAi) WBPaper00005654
- Y39A1A.30: (RNAi) WBPaper00024925
- efl-1: (RNAi) WBPaper00031554
- F22D6.8: (RNAi) WBPaper00004403
- apm-3: (RNAi) WBPaper00026639
- tcer-1: (RNAi) WBPaper00036244
- cif-1: (RNAi) WBPaper00025054; (RNAi) WBPaper00024925
- K04C2.2: (RNAi) WBPaper00024200
- rpl-15 (Large ribosomal subunit protein eL15): (RNAi) WBPaper00025054
- npp-4 (Nucleoporin p58/p45): (RNAi) WBPaper00006395; (RNAi) WBPaper00024497; (RNAi) WBPaper00025054; 1 more
- Y66D12A.16: (allele) WBPaper00037671; (RNAi) WBPaper00031057
- Y22D7AL.10: (RNAi) WBPaper00025054
- sqv-6 (Xylosyltransferase sqv-6;protein xylosyltransferase): (RNAi) WBPaper00045573
- fln-2: (RNAi) WBPaper00044312
- arx-5: (RNAi) WBPaper00005603; (RNAi) WBPaper00029258; (RNAi) WBPaper00005843
- kca-1: (RNAi) WBPaper00006395; (RNAi) WBPaper00025054; (RNAi) WBPaper00025176
- eif-3.E: (RNAi) WBPaper00004402; (RNAi) WBPaper00006395; (RNAi) WBPaper00025054; 1 more
- ccch-2: (RNAi) WBPaper00024645
- emb-17: (allele) WBPaper00046507
- utp-11: (RNAi) WBPaper00024200
- ten-1: (RNAi) WBPaper00025239
- T04A8.8: (RNAi) WBPaper00005193
- pat-3: (allele) WB:WBVar00241520; (RNAi) WBPaper00004651; (RNAi) WBPaper00006395
- K07C11.11: (RNAi) WBPaper00004651; (RNAi) WBPaper00005599; (RNAi) WBPaper00005654; 3 more
- eif-2gamma: (RNAi) WBPaper00004402; (RNAi) WBPaper00006395
- sfa-1: (allele) WBPaper00035439; (RNAi) WBPaper00005654; (RNAi) WBPaper00006395; 4 more
- C01G5.5: (RNAi) WBPaper00005599
- nhr-6: (allele) WBPaper00031349; (RNAi) WBPaper00027756; (RNAi) WBPaper00027135; 1 more
- mec-8: (RNAi) WBPaper00027108; (RNAi) WBPaper00028381
- mrpl-50: (RNAi) WBPaper00005654; (RNAi) WBPaper00025054
- rpl-9 (Large ribosomal subunit protein uL6): (RNAi) WBPaper00004403; (RNAi) WBPaper00025054
- moa-2: (RNAi) WBPaper00005654; (RNAi) WBPaper00006395; (RNAi) WBPaper00025054; 1 more
- smg-2: (RNAi) WBPaper00064339
- cpr-9: (RNAi) WBPaper00005654; (RNAi) WBPaper00006395; (RNAi) WBPaper00024497; 1 more
- syx-5: (RNAi) WBPaper00006395; (RNAi) WBPaper00025054; (RNAi) WBPaper00029258
- R05D11.9: (RNAi) WBPaper00005599
- T25B9.9: (RNAi) WBPaper00024497; (RNAi) WBPaper00025054
- apc-11: (RNAi) WBPaper00004403; (RNAi) WBPaper00024497; (RNAi) WBPaper00025054
- T05C12.8: (RNAi) WBPaper00004651
- ins-22: (RNAi) WBPaper00027756
- attf-6 (AT hook Transcription Factor family): (RNAi) WBPaper00006395; (RNAi) WBPaper00025054
- nob-1: (allele) WBPaper00025190; (RNAi) WBPaper00005654; (RNAi) WBPaper00006395; 3 more
- Y54H5A.2: (RNAi) WBPaper00005654
- sur-2: (RNAi) WBPaper00027756; (RNAi) WBPaper00042082
- 21ur-14503: (allele) WBPaper00032244
- ndub-11: (RNAi) WBPaper00025054
- col-154: (RNAi) WBPaper00006395
- mrpl-18: (RNAi) WBPaper00005654
- eelo-2: (RNAi) WBPaper00004651; (RNAi) WBPaper00025054
- egl-26 (Egg-laying defective protein 26): (RNAi) WBPaper00005599
- dhs-3: (RNAi) WBPaper00004651
- F30A10.2: (RNAi) WBPaper00024497
- ints-1: (RNAi) WBPaper00004402; (RNAi) WBPaper00006395; (RNAi) WBPaper00025054; 1 more
- C41C4.20: (RNAi) WBPaper00024925
- egrh-1: (allele) WB:WBVar00250702
- fntb-1: (RNAi) WBPaper00024925
- fdps-1: (RNAi) WBPaper00025054; (RNAi) WBPaper00064339
- pcn-1: (RNAi) WBPaper00005599; (RNAi) WBPaper00025054
- mir-249: (RNAi) WBPaper00004651
- stc-1: (RNAi) WBPaper00006395
- rpl-11.1: (RNAi) WBPaper00004540; (RNAi) WBPaper00005599; (RNAi) WBPaper00006395; 2 more
- nog-1: (RNAi) WBPaper00005654
- trcs-1: (RNAi) WBPaper00005599; (RNAi) WBPaper00006395
- skr-9 (Skp1-related protein): (RNAi) WBPaper00005599; (RNAi) WBPaper00025054; (RNAi) WBPaper00005193
- ife-5: (RNAi) WBPaper00003987
- vab-2: (allele) WBPaper00003843; (RNAi) WBPaper00027756
- T26C5.3 (Acetyl-coenzyme A transporter 1): (RNAi) WBPaper00004651
- gldi-2: (RNAi) WBPaper00025054
- mtk-1: (RNAi) WBPaper00004651
- his-24: (RNAi) WBPaper00004630
- mlc-4: (RNAi) WBPaper00005318; (RNAi) WBPaper00025054
- mek-2: (RNAi) WBPaper00004402; (RNAi) WBPaper00024200; (RNAi) WBPaper00032251
- srpa-68: (RNAi) WBPaper00006395
- ect-2: (RNAi) WBPaper00005654; (RNAi) WBPaper00006395; (RNAi) WBPaper00025054; 2 more
- rpl-36A: (RNAi) WBPaper00006395; (RNAi) WBPaper00025054; (RNAi) WBPaper00044312
- Y47G6A.15: (RNAi) WBPaper00035659
- bath-27: (RNAi) WBPaper00006395
- pgl-3: (RNAi) WBPaper00005599; (RNAi) WBPaper00046691
- W10C8.4: (RNAi) WBPaper00031019
- ceh-21: (allele) WB:WBVar00250331
- qua-1: (RNAi) WBPaper00027756; (RNAi) WBPaper00027135
- R07E5.19: (RNAi) WBPaper00004651
- txt-17: (RNAi) WBPaper00036429
- F56D2.8: (RNAi) WBPaper00037682
- C16D2.1 (Skp1-related protein): (RNAi) WBPaper00027756
- maph-1.3: (RNAi) WBPaper00044312
- ceh-27: (RNAi) WBPaper00025054; (RNAi) WBPaper00029258
- frpr-4: (RNAi) WBPaper00025054
- B0025.8: (RNAi) WBPaper00004402; (RNAi) WBPaper00005599; (RNAi) WBPaper00006395; 1 more
- pygo-1: (RNAi) WBPaper00005654; (RNAi) WBPaper00006395; (RNAi) WBPaper00024497; 1 more
- ndg-4: (RNAi) WBPaper00005654; (RNAi) WBPaper00027756; (RNAi) WBPaper00027135
- vps-24: (RNAi) WBPaper00025054
- tph-1: (RNAi) WBPaper00006395
- sumv-2: (RNAi) WBPaper00024497
- rha-1: (RNAi) WBPaper00036244
- K07H8.2: (RNAi) WBPaper00025054
- ntl-9: (RNAi) WBPaper00006395; (RNAi) WBPaper00027135; (RNAi) WBPaper00035946
- ani-2: (RNAi) WBPaper00005654; (RNAi) WBPaper00038098
- orc-5: (RNAi) WBPaper00004651; (RNAi) WBPaper00005654; (RNAi) WBPaper00024497
- Y46G5A.t1: (RNAi) WBPaper00029258; (RNAi) WBPaper00031057
- B0280.21: (RNAi) WBPaper00004651
- frh-1: (RNAi) WBPaper00005599; (RNAi) WBPaper00006395; (RNAi) WBPaper00028282
- D1046.6: (RNAi) WBPaper00036244; (RNAi) WBPaper00058884
- pah-1: (RNAi) WBPaper00025054
- nrf-5: (allele) WBPaper00041220; (RNAi) WBPaper00029258
- F25H2.14: (RNAi) WBPaper00024497; (RNAi) WBPaper00029258; (RNAi) WBPaper00064339
- clec-219: (RNAi) WBPaper00004651
- mig-38: (RNAi) WBPaper00005654; (RNAi) WBPaper00006395; (RNAi) WBPaper00025054
- cpg-2: (RNAi) WBPaper00028588
- him-1 (Structural maintenance of chromosomes protein 1): (allele) WBPaper00000179; (RNAi) WBPaper00006395; (RNAi) WBPaper00025054; 3 more
- snap-1: (RNAi) WBPaper00004540; (RNAi) WBPaper00005654; (RNAi) WBPaper00006395
- pptr-1: (RNAi) WBPaper00028381
- arx-4: (RNAi) WBPaper00004651; (RNAi) WBPaper00005603; (RNAi) WBPaper00024200; 2 more
- Y51H7BR.8: (RNAi) WBPaper00005654
- acr-23: (RNAi) WBPaper00025054
- pmr-1: (allele) WBPaper00042427
- mau-2: (RNAi) WBPaper00024925; (RNAi) WBPaper00027710
- skr-8: (RNAi) WBPaper00005599; (RNAi) WBPaper00025054; (RNAi) WBPaper00005193
- pas-4: (RNAi) WBPaper00004402; (RNAi) WBPaper00005553; (RNAi) WBPaper00006395; 2 more
- eff-1: (RNAi) WBPaper00006395
- dars-2: (RNAi) WBPaper00025054; (RNAi) WBPaper00024925; (RNAi) WBPaper00029258
- ccf-1: (RNAi) WBPaper00004540; (RNAi) WBPaper00004403; (RNAi) WBPaper00025054; 1 more
- sand-1: (allele) WBPaper00026670; (RNAi) WBPaper00028972
- K11H12.12: (RNAi) WBPaper00025054
- smgl-1: (RNAi) WBPaper00004402; (RNAi) WBPaper00006395; (RNAi) WBPaper00064339
- isp-1: (RNAi) WBPaper00004651; (RNAi) WBPaper00025054
- F32D1.7 (Protein lilliputian): (RNAi) WBPaper00005599
- let-31: (allele) WB:WBVar00089011
- R144.11: (RNAi) WBPaper00029258
- C36B1.14: (RNAi) WBPaper00004402; (RNAi) WBPaper00005599; (RNAi) WBPaper00006395
- F59A6.2: (RNAi) WBPaper00006395
- prcc-1: (RNAi) WBPaper00004651
- snr-4: (RNAi) WBPaper00006395; (RNAi) WBPaper00025054; (RNAi) WBPaper00029258; 2 more
- fog-1: (RNAi) WBPaper00035609
- pri-2: (RNAi) WBPaper00004402; (RNAi) WBPaper00004651; (RNAi) WBPaper00005599; 4 more
- rps-20: (RNAi) WBPaper00004402; (RNAi) WBPaper00025054
- F35G12.5: (RNAi) WBPaper00029258
- arl-1: (RNAi) WBPaper00005654; (RNAi) WBPaper00006395; (RNAi) WBPaper00044312
- letm-1: (RNAi) WBPaper00025054
- prp-3: (RNAi) WBPaper00004403; (RNAi) WBPaper00005654; (RNAi) WBPaper00006395; 3 more
- ttc-4: (RNAi) WBPaper00005654; (RNAi) WBPaper00006395; (RNAi) WBPaper00025054
- mex-1: (allele) WBPaper00001584; (RNAi) WBPaper00005599; (RNAi) WBPaper00025054
- C52E4.12: (RNAi) WBPaper00036429
- btb-20: (RNAi) WBPaper00005486
- rpl-3: (RNAi) WBPaper00004540; (RNAi) WBPaper00004403; (RNAi) WBPaper00006395; 1 more
- rsr-1: (RNAi) WBPaper00026804; (RNAi) WBPaper00005023
- let-711: (RNAi) WBPaper00004651; (RNAi) WBPaper00005654; (RNAi) WBPaper00006395; 1 more
- skp-1 (mammalian SKIP (Ski interacting protein) homolog): (RNAi) WBPaper00005599; (RNAi) WBPaper00005654; (RNAi) WBPaper00005345; 4 more
- mir-353: (RNAi) WBPaper00004402; (RNAi) WBPaper00006395; (RNAi) WBPaper00025054
- nhr-247: (RNAi) WBPaper00005654
- vgln-1: (allele) WB:WBVar02125173; (RNAi) WBPaper00029258
- F14F9.3: (RNAi) WBPaper00037682
- taf-4: (RNAi) WBPaper00006395; (RNAi) WBPaper00025054; (RNAi) WBPaper00064339
- mars-2: (RNAi) WBPaper00004651
- rnst-2: (allele) WBPaper00055004
- gkow-1 (G-patch domain and KOW motifs-containing protein homolog 1): (RNAi) WBPaper00005599; (RNAi) WBPaper00024497; (RNAi) WBPaper00025054
- taf-2: (RNAi) WBPaper00025054
- F11G11.15: (RNAi) WBPaper00025054
- cuti-1: (allele) WBPaper00003985
- che-10: (RNAi) WBPaper00024244
- pes-7: (RNAi) WBPaper00044312
- T24A6.1: (RNAi) WBPaper00025054
- rnp-6: (allele) WBPaper00003985; (RNAi) WBPaper00006395; (RNAi) WBPaper00025054; 2 more
- lsm-3: (allele) WBPaper00047010; (RNAi) WBPaper00036244; (RNAi) WBPaper00047010
- cpf-2: (RNAi) WBPaper00004403; (RNAi) WBPaper00005654; (RNAi) WBPaper00006395; 2 more
- ciao-1: (RNAi) WBPaper00004651; (RNAi) WBPaper00064339
- T06D8.2: (RNAi) WBPaper00024497
- gapr-1: (RNAi) WBPaper00056424
- rsp-8: (RNAi) WBPaper00029258
- nduv-2: (RNAi) WBPaper00024497; (RNAi) WBPaper00025054
- nucl-1: (RNAi) WBPaper00005599
- cdt-2: (RNAi) WBPaper00004651; (RNAi) WBPaper00025054
- tiar-1: (RNAi) WBPaper00024497
- osm-8: (RNAi) WBPaper00006395
- ubxn-3: (allele) WBPaper00049197; (RNAi) WBPaper00024925; (RNAi) WBPaper00049197
- rpl-7A: (RNAi) WBPaper00004540; (RNAi) WBPaper00025054
- C16A3.5: (RNAi) WBPaper00004403; (RNAi) WBPaper00005654; (RNAi) WBPaper00006395; 1 more

Phenotype: embryonic lethal
Animals die during embryonic development. In C. elegans, often assayed as refractile eggs that fail to hatch; when applied to large-scale RNAi screens in C. elegans, more than 10% of embryos die.
Identifier: WBPhenotype:0000050
Parent terms: is a lethal; is a embryonic development variant
Child terms with annotated genes: maternal effect lethal emb (193); paralyzed arrested elongation two fold (27); failure to hatch (61); cytokinesis variant emb (286); embryonic lethal late emb (75); early embryonic lethal (1135); embryonic cell patterning variant (4)
